phosphatase inhibitor activity
Homo sapiens, Harmonizome dataset GO Molecular Function Annotations 2023

Stops, prevents or reduces the activity of a phosphatase, an enzyme which catalyzes of the removal of a phosphate group from a substrate molecule. (Gene Ontology, GO_0019212)

Link: http://amigo.geneontology.org/amigo/term/GO:0019212
Set type: molecular function
Association: gene-molecular function associations from curated gene annotations
Measurement: association by literature curation

Genes (23):
- ENSA (endosulfine alpha)
- PPP1R2C (PPP1R2 family member C)
- PTN (pleiotrophin)
- STYXL1 (serine/threonine/tyrosine interacting like 1)
- PPP1R9B (protein phosphatase 1 regulatory subunit 9B)
- PPP1R2P1 (protein phosphatase 1 regulatory inhibitor subunit 2 pseudogene 1)
- MGAT5 (alpha-1,6-mannosylglycoprotein 6-beta-N-acetylglucosaminyltransferase)
- SET (SET nuclear proto-oncogene)
- LMTK2 (lemur tail kinase 2)
- SIRT1 (sirtuin 1)
- PPME1 (protein phosphatase methylesterase 1)
- LGALS3 (galectin 3)
- DMBT1 (deleted in malignant brain tumors 1)
- TESC (tescalcin)
- PPP1R2 (protein phosphatase 1 regulatory inhibitor subunit 2)
- PPP1R1B (protein phosphatase 1 regulatory inhibitor subunit 1B)
- URI1 (URI1 prefoldin like chaperone)
- BOD1 (biorientation of chromosomes in cell division 1)
- STYX (serine/threonine/tyrosine interacting protein)
- ARPP19 (cAMP regulated phosphoprotein 19)
- PPP1R2B (PPP1R2 family member B)
- ANP32E (acidic nuclear phosphoprotein 32 family member E)
- CABIN1 (calcineurin binding protein 1)
